positive regulation of protein K48-linked ubiquitination
Rattus norvegicus, Gene Ontology annotations

Any process that activates or increases the frequency, rate or extent of protein K48-linked ubiquitination.

Identifier: GO:1902524
Synonyms: positive regulation of protein K48-linked polyubiquitination; up regulation of protein K48-linked polyubiquitination; up regulation of protein K48-linked ubiquitination; up-regulation of protein K48-linked polyubiquitination; up-regulation of protein K48-linked ubiquitination; upregulation of protein K48-linked polyubiquitination
Parent terms: is a regulation of protein K48-linked ubiquitination; is a positive regulation of protein polyubiquitination
Regulates: positively regulates protein K48-linked ubiquitination
Aspect: biological process
Evidence codes: IEA electronic annotation; ISO sequence orthology; ISS sequence or structural similarity

Genes annotated directly (4):
- Birc2 (baculoviral IAP repeat-containing 2): involved in, IEA; ISO
- Gabarap (GABA type A receptor-associated protein): involved in, ISS; ISO
- Ip6k2 (inositol hexakisphosphate kinase 2): acts upstream of or within, ISO
- Nmi (N-myc (and STAT) interactor): acts upstream of or within, ISO
